# hepatic

Organism: Homo sapiens
Source: Harmonizome dataset GeneRIF Biological Term Annotations
Set type: biological term
Association: gene-biological term associations from literature-supported statements describing functions of genes
Measurement: association by literature curation

Genes (689):
FABP1, CTNNB1, PCMT1, TPM2, MIR143, SLC12A2, ATP8B1, DLAT, CD46, SLC23A2, CYP2C19, HBA1, FASN, IL2RA, FCN2, SERPINC1, CYP19A1, INS, FGF18, GATA6, MET, NOTCH1, SOD2, TM6SF2, HCCAT5,
AQP9, PRKACA, CYP1A1, HMBS, STAT5A, STAT3, PROM1, TNFSF10, GHR, GGT2P, NGFR, SP110, GSTT1, CD109, GLI1, ADIPOR1, THY1, CYP7A1, S100A9, FH, CCR6, HHEX, PDCD4, ADORA2A, AOX1,
PNPLA2, FZD4, CREB3L3, ABCC3, ABCG5, CNTNAP2, LEP, WNT1, LEPROTL1, CDH2, RIPK2, LSS, YAP1, CD34, DICER1, AICDA, RORA, ABCB1, BCL2L1, TFRC, EPO, ADAMTS13, JAK1, DGAT2, F2RL1,
PTPN9, SREBF1, RTN4, GSDMB, APPL2, ARV1, GLG1, CPOX, SLC22A3, FAS, LCP1, FAM3B, CNR1, NCOA1, RNU6-6P, PRLR, CXCL2, DGAT1, GABRB3, ADIPOR2, SLC10A1, TMPRSS6, SIRPA, RSPO2, CDH1,
ALAD, APOA5, GIP, HSPB2, S100A12, SLCO2B1, DDIT3, SIRT3, TGFBR2, AGER, NR1H3, HNF1B, CREBZF, NBN, HSD11B1, CIDEC, NOTCH3, S1PR2, ATP2A2, CXCR1, NR0B2, GLS, BGLAP, FOXA2, CYP2F1,
CKAP4, IL12B, GNMT, VCAM1, IL10, THBD, CEBPB, KLRK1, NR1I2, CCR1, APPL1, RAC1, CLDN1, PNPLA3, MPV17, NR0B1, PIN1, LPIN1, NGF, OGA, EZH2, AFP, ANXA2, FGF21, MIR195,
CFTR, VEGFA, SIRT6, CYP4F3, CLIC1, PPARGC1A, SORT1, CWF19L1, TIMP1, IRS1, F3, GPT2, ID1, LTB, S1PR3, APOE, PCSK9, CARD10, PLIN2, CETP, ADIPOQ, MAT1A, APOC1, CYP2D6, SELENOP,
CHMP2B, VDR, IHH, S100B, EP300, ITGB3, AGPS, CD36, NFIL3, CYP1A2, RIGI, CES1, IL33, CCL4, SIRT1, AZIN1, HMGB1, NFKB1, ADRB3, SOST, TPSAB1, USF1, SDC1, NEWENTRY, IL5,
FGF19, IFNA1, TGFBI, ADAM17, MIR34A, FMO3, GCKR, LDLR, ACTR1A, MIR33B, MIR21, NCOA2, SHH, VEGFD, KDR, IGF1R, PARP1, ACSL4, LPA, MYC, IL13RA2, CNN1, PTPRO, DEFA1, SHBG,
HMGA1, IL17A, TERT, CCR5, PLIN3, CXCL13, CLEC4G, JAK2, WWOX, CYP2A13, APLNR, MIF, NPHP3, SLC22A1, C5AR1, ARHGDIA, CHUK, NPC1L1, SPINT1, REN, SOAT2, CCL21, FGFR4, OPRD1, GRB2,
GSK3B, EOMES, IL23A, SERPINF1, GPBAR1, IGFBP3, RELA, SP1, SLCO1B3, PTK2, SLC22A6, SERPINA6, CD1D, PDGFRB, BMPR2, CP, DACT1, ANGPT2, MTAP, IFNL3, TRIB1, MOB2, MTTP, NR1I3, FZD1,
BCL2, EZR, ZNF267, G6PC2, NCAM1, TRIB3, ABCC2, EHMT2, CEBPD, AQP8, NR1H4, EFNB2, NPPB, MAPK1, PKHD1, IGFBP1, TGFB1, TYMP, F8, MMP1, ITGA6, HNF4A, LONP1, UBB, HABP2,
NEO1, NEK6, TNFRSF1A, F7, FN1, CREB1, HAMP, LPCAT3, GCG, MECP2, JUN, APOM, BTD, IL6ST, PTGS2, HMOX1, FGL1, SKIL, CRP, APOB, TF, IFNGR1, CXCR3, TGFB2, TNFRSF8,
BMP2, IDH1, FURIN, APOH, APEX1, ST6GAL1, IL22, ESRRG, SERPINH1, RXRA, ACE, MIR372, BCL6, PPP1R3B, PDX1, ABCG2, CX3CL1, MCL1, DPP4, GUCY2C, NTRK1, ATG14, AKR1D1, ALAS1, GH1,
IL6, SERPINA1, PTPRC, SLC22A2, MIR96, LATS2, ANGPTL6, AOC3, CD40LG, MAPK7, IL27, TSC2, CDKN1A, TLR3, LTBR, CD93, F5, KRT18, HK1, AHSG, PDGFB, RUNX3, FSCN1, SLC23A1, ABCC4,
PIWIL1, TACR1, GGT1, MAPK8, THPO, IDH2, SMAD3, WT1, PRKCD, TNFRSF10B, GCK, AGT, DMBT1, AQP7, MIR27A, NR1H2, PRKAA2, SMURF1, ABCA1, SPINT2, FOXO1, LECT2, ATP5F1B, CCN2, SAA2,
TP53, FOXO3, APOA1, HLF, PON1, RHOA, GOLM1, RETN, F2, FGG, PRKAB1, APAF1, CARD9, ALPL, LEPR, ACAT2, TNFRSF1B, YBX1, PEBP1, SRC, IL18, CCNE1, ENSA, ABCC6, HILPDA,
SPP1, MPO, UGT1A, KRAS, CLDN3, CEBPA, MT2A, INSR, ATAD2, HFE, BMP7, FAT1, GSTA1, TGFBR1, FOLR1, PROS1, GPC3, LIPA, MTHFR, TNF, ATP7B, PANK1, LIN28B, HPX, C1QTNF3,
CYP2E1, GALNT3, FZD5, NPY, LPIN2, CXCL10, UGT1A9, MAPK9, CXCL9, EGFR, MAPK14, RAD18, CSF3, CYP2A6, PTEN, TRAF6, THRB, WNT3A, IL1B, AHR, CYP2C9, FABP4, LIPG, MIR223, LGALS3,
IGF1, ATM, NKX2-1, CXCR4, SNAI1, UGT2B7, IFNG, LRP1, KLF6, SLCO1B1, LEPROT, SCD, FLOT2, OFD1, GIT2, HGF, POSTN, PANX1, BAMBI, FIBP, ALDH2, CYP2B6, CYP3A4, FGF2, NCOA3,
PPARD, TGFA, NOX3, RAB38, ANGPT1, ICAM1, LCN2, AGTR1, MIR132, AKT1, ONECUT1, GSTM1, ESR1, GFER, TNFRSF10A, CXCL12, ETS1, CYGB, ANGPTL3, ENTPD8, CARHSP1, UGT2B10, MIR124-1, COMMD1, AQP1,
ITGAV, CCL5, CXCL8, SREBF2, MAT2A, PCLAF, GATA4, SLC47A1, RGN, HP, HSF1, NUP210, FOXM1, IL11, G6PC1, HBB, MIR24-1, MMP9, PTCH1, LYZ, FTO, BACH1, MMP2, FOXI1, VKORC1,
PTGIS, LITAF, UGT1A1, SLC22A8, TBX3, SCARB1, NRCAM, DKK3, SFRP1, IRS2, CYP2C8, TNC, F11R, TLR2, MAT2B, CNR2, NUDT1, CYP3A5, PLAU, FBRS, PDGFC, LPL, ATP5F1A, TLR4, PHKA2,
ATP1B1, POMC, FMOD, FGB, RRP8, ERLIN1, MIR185, NAT2, APOA2, CTLA4, HNF1A, FOS, CD274, SMAD7, TIPE2, APOA4, SLC11A2, CD276, H6PD, CCL2, HCAR2, MIR181B1, IGFBP7, MIR33A, ITGB1,
MIR122, MTNR1B, BBC3, KRT8, CHIT1, GC, IL4, HYOU1, GLP1R, SOCS3, VIP, SAA1, APOBEC3G, PDGFRA, CD44, SEPTIN4, NR5A2, IFNLR1, NOS3, HMBOX1, PHKG2, HTR2A, C4B, POLH, SFRP2,
PIK3CB, POR, CDKN1B, SLC22A7, IFNB1, GRN, APOBEC2, SLC2A1, COL1A1, RBP4, SERPINE1, IL37, CXCL16, MTOR, LYVE1, RARRES2, CPT1A, PPARG, RBP1, NOS2, KRT19, IFNAR2, SLC30A8, NR1D1, DCD,
CAV1, IGF2BP2, IL1A, ABCB11, APOC2, MARCKS, EDN1, ENPP2, UBE2B, PPARA, APOD, ADAM12, APOC3, RUNX1T1, KRT7, S1PR1, GPT, UGT1A4, PPOX, TTPA, HIF1A, PTX3, TCF7L2, FECH, CTTN,
SRD5A3, NLRP3, IL1RN, NR4A1, LRAT, ENG, GCGR, RNU6-1, IL13, GJB1, IAPP, LIPC, CXCR2, FASLG
